Organism: Mus musculus
Source: Gene Ontology annotations
Aspect: cellular component
Evidence codes: IEA electronic annotation; ISO sequence orthology

Genes annotated directly (2):
- Polg (polymerase (DNA directed), gamma): is active in, ISO
- Twnk (twinkle mtDNA helicase): is active in, IEA; ISO

GO term: mitochondrial chromosome
A chromosome found in the mitochondrion of a eukaryotic cell.
Identifier: GO:0000262
Parent terms: is a chromosome; part of mitochondrial nucleoid
